Organism: Homo sapiens
Source: Harmonizome dataset HMDB Metabolites of Enzymes
Set type: metabolite
Association: protein-metabolite associations by manual literature curation
Measurement: association by literature curation

Genes (77):
ABCB4 APOA5 ARFGAP1 ATP10A ATP10B ATP10D ATP11A ATP11B ATP11C ATP8A1 ATP8A2 ATP8B1 ATP8B2 ATP8B3 ATP8B4 ATP9A BDH1 CEPT1 CHKA CHPT1 CLC LCAT LPCAT1 LPCAT2 LPCAT3
LRAT LYPLA1 LYPLA2 MOGAT2 PCTP PCYT1A PCYT1B PEBP1 PEBP4 PEMT PITPNA PITPNB PITPNM1 PITPNM2 PITPNM3 PLA2G10 PLA2G12A PLA2G12B PLA2G15 PLA2G1B PLA2G2A PLA2G2C PLA2G2D PLA2G2E PLA2G2F
PLA2G3 PLA2G4A PLA2G4B PLA2G4C PLA2G4D PLA2G4E PLA2G4F PLA2G5 PLA2G6 PLB1 PLCD3 PLD1 PLD2 PLD3 PLD4 PLD6 PLSCR1 PLSCR2 PLSCR3 PLSCR4 PLSCR5 PLTP PNPLA6 PTDSS1 SCGB1A1
SGMS1 SGMS2

Gene list: PC(20:0/18:3(9Z,12Z,15Z))
Link: http://www.hmdb.ca/metabolites/HMDB08272
